GO term: monocarboxylic acid transmembrane transporter activity
Species: Candida tropicalis MYA-3404
Database: Gene Ontology annotations
Description: Enables the transfer of monocarboxylic acids from one side of a membrane to the other. A monocarboxylic acid is an organic acid with one COOH group.
Identifier: GO:0008028
Parent terms: is a carboxylic acid transmembrane transporter activity
Child terms with annotated genes: lactate transmembrane transporter activity (1)
Aspect: molecular function
Evidence codes: IEA electronic annotation

Genes annotated directly (1):
- JEN1 (Jen1p): enables, IEA
